# congenital hydrocephalus 2

Organism: Mus musculus
Source: Alliance of Genome Resources disease annotations
Evidence codes: IEA electronic annotation

A congenital hydrocephalus that has material basis in homozygous mutation in the MPDZ gene on chromosome 9p23.

Associated genes (1):
- Mpdz (multiple PDZ domain crumbs cell polarity complex component): implicated via orthology, IEA based on MPDZ (Hsa)

Identifier: DOID:0070683
Synonyms: Congenital Hydrocephalus 2, with or without Brain or Eye Anomalies; HYC2; HYDROCEPHALUS, CONGENITAL, 2, WITH OR WITHOUT BRAIN OR EYE ANOMALIES; MPDZ-RELATED CONDITION; Nonsyndromic Hydrocephalus, Autosomal Recessive 2
Parent terms: is a autosomal recessive disease; is a congenital hydrocephalus
